GO term: surfactant secretion
Species: Macaca mulatta
Database: Gene Ontology annotations
Description: The regulated release of surfactant by a cell or tissue.
Identifier: GO:0160069
Parent terms: is a secretion; part of surfactant homeostasis
Aspect: biological process
Evidence codes: IEA electronic annotation

Genes annotated directly (1):
- TMEM63B (transmembrane protein 63B): involved in, IEA
